GO term: mitochondrial translation
Species: Xenopus tropicalis
Database: Gene Ontology annotations
Description: The chemical reactions and pathways resulting in the formation of a protein in a mitochondrion. This is a ribosome-mediated process in which the information in messenger RNA (mRNA) is used to specify the sequence of amino acids in the protein; the mitochondrion has its own ribosomes and transfer RNAs, and uses a genetic code that differs from the nuclear code.
Identifier: GO:0032543
Synonyms: mitochondrial protein anabolism; mitochondrial protein biosynthesis; mitochondrial protein formation; mitochondrial protein synthesis; mitochondrial protein translation
Parent terms: is a translation; part of mitochondrial gene expression
Child terms with annotated genes: mitochondrial translational initiation (2); mitochondrial translational elongation (3); mitochondrial translational termination (3); tRNA aminoacylation for mitochondrial protein translation (5)
Aspect: biological process
Evidence codes: IBA biological aspect of ancestor; IEA electronic annotation; ISS sequence or structural similarity

Genes annotated directly (5):
- gatb (glutamyl-tRNA(Gln) amidotransferase, subunit B): acts upstream of or within, IEA | involved in, IBA
- gatc (glutamyl-tRNA(Gln) amidotransferase, subunit C): acts upstream of or within, IEA | involved in, IBA
- gfm2 (G elongation factor, mitochondrial 2): acts upstream of or within, IEA | involved in, IBA
- mrpl45 (mitochondrial ribosomal protein L45): acts upstream of or within, ISS
- ptcd3 (pentatricopeptide repeat domain 3): acts upstream of or within, IEA; ISS

Genes annotated directly: acts upstream of or within, IEA (7):
tsfm, mrps18b, mrpl43, qrsl1, chchd1, mrps35, mrpl52

Genes annotated directly: involved in, IBA (9):
- cdr2l (cerebellar degeneration-related protein 2-like)
- hars1 (histidyl-tRNA synthetase 1)
- hars2 (histidyl-tRNA synthetase 2)
- iars2 (isoleucyl-tRNA synthetase 2, mitochondrial)
- lars2 (leucyl-tRNA synthetase 2)
- mrpl16 (mitochondrial ribosomal protein L16)
- mrpl2 (mitochondrial ribosomal protein L2)
- mrpl23 (mitochondrial ribosomal protein L23)
- rars2 (arginyl-tRNA synthetase 2, mitochondrial)

Further genes annotated to more specific terms (12):
wars2, sars2, yars2, mtrf1l, aars2, mtif3, gfm1, mtrf1, mrpl58, mtif2, tufm, gars1
